Organism: Caenorhabditis elegans
Source: WormEnrichr library Anatomic Associations WormBase 2018
Set type: genes associated with an anatomical structure

Genes (16):
cam-1, cdh-3, ceh-16, ceh-20, cki-1, cye-1, daf-3, dpy-19, egl-18, lin-22, nhr-168, nhr-25, peb-1, plx-1, rnt-1, scc-1

Gene set: V2L(WBbt:0004902)
